cortex bone disorders
Homo sapiens, Enrichr library DisGeNET

Set type: genes associated with a disease
Resource: https://www.disgenet.org

Genes (9):
DRD2 APOE MYDGF DRD1 IL25 KCNJ5 PSEN1 MAPT MAOA
